GOBP_NEGATIVE_REGULATION_OF_TRANSCRIPTION_ELONGATION_BY_RNA_POLYMERASE_II
Homo sapiens, MSigDB 2026.2.Hs, GO biological process

negative regulation of transcription elongation by RNA polymerase II

Exact source: GO:0034244

Members (19):
- RECQL5 (RecQ like helicase 5)
- PPP1CA (protein phosphatase 1 catalytic subunit alpha)
- CDKL5 (cyclin dependent kinase like 5)
- NELFCD (negative elongation factor complex member C/D)
- RN7SK (RNA component of 7SK nuclear ribonucleoprotein)
- PARP1 (poly(ADP-ribose) polymerase 1)
- TCERG1 (transcription elongation regulator 1)
- HNRNPU (heterogeneous nuclear ribonucleoprotein U)
- VHL (von Hippel-Lindau tumor suppressor)
- HEXIM1 (HEXIM P-TEFb complex subunit 1)
- LARP7 (La ribonucleoprotein 7, transcriptional regulator)
- RNF168 (ring finger protein 168)
- EAPP (E2F associated phosphoprotein)
- NELFE (negative elongation factor complex member E)
- NELFB (negative elongation factor complex member B)
- RNF8 (ring finger protein 8)
- NELFA (negative elongation factor complex member A)
- SIRT6 (sirtuin 6)
- PPP1R10 (protein phosphatase 1 regulatory subunit 10)
